Organism: Homo sapiens
Source: Harmonizome dataset CTD Gene-Chemical Interactions
Set type: chemical
Association: gene-chemical associations by manual literature curation
Measurement: association by literature curation

Genes (7):
GABRG2, GABRB2, TRPV3, MPO, GABRA1, TRPV1, CYP2B6

Gene set: Camphor
A cyclic monoterpene ketone that is bornane bearing an oxo substituent at position 2. A naturally occurring monoterpenoid. (Chemical Entities of Biological Interest Ontology, CHEBI_36773)
Link: http://ctdbase.org/detail.go?type=chem&acc=D002164
